Gene list: membrane lipid biosynthetic process (GO:0046467)
Species: Caenorhabditis elegans
Database: WormEnrichr library GO Biological Process AutoRIF Predicted zscore
Set type: genes predicted for the term from their co-expression with genes already linked to it

Genes (200):
jnk-1, mpz-1, lev-10, tom-1, zfh-2, egl-10, gfrl-1, crim-1, bug-1, fbxa-24, unc-79, nhr-6, cdka-1, frpr-5, mef-2, mfsd-6, gar-2, sma-9, aakg-4, saeg-1, gbb-1, mgl-2, Y54G2A.26, gem-1, T12A7.2,
exc-7, aexr-3, tyra-3, egl-8, tpa-1, ckr-2, glt-4, rbf-1, K03A11.5, F46G10.2, unc-94, F28C1.3, dgk-5, lin-14, unc-2, pef-1, nca-2, cab-1, unc-58, T28B11.1, amt-3, K02A6.3, nhr-126, kcc-2, kin-1,
msa-1, F32B5.6, pdfr-1, C26D10.6, daf-4, olrn-1, cebp-1, pde-4, rgs-6, zfp-1, dkf-2, Y43F8C.3, T07F12.4, dop-5, ist-1, nrx-1, B0546.3, nrsn-1, nlp-14, fmil-1, unc-14, unc-53, lite-1, ncs-2, DH11.5,
nfki-1, unc-11, ncx-4, ceh-18, tbc-8, T01E8.1, gpa-7, kin-29, C14A4.12, klp-4, hda-4, scrm-1, dlk-1, kcnl-1, egl-4, ida-1, M02E1.1, pitp-1, clh-2, fbxl-1, atln-2, trp-2, M60.4, tps-1, ccch-1,
unc-36, vhp-1, unc-18, igeg-1, jip-1, unc-16, unc-73, nlp-8, F10E7.9, kin-2, unc-49, unc-7, R02F11.2, cpna-5, F21D12.3, syx-2, npr-28, hlh-30, qui-1, xbx-5, nhr-88, exp-2, F32B5.7, nlp-99, dyn-1,
lim-9, ipla-2, K05F1.6, ubc-8, hif-1, tax-6, hlh-11, nhr-120, F20D6.8, C44H9.5, Y71G10AR.4, scd-2, Y54G2A.11, ptl-1, slo-2, trk-1, dmsr-8, unk-1, camt-1, M03C11.1, daf-5, ZC581.9, tub-2, abts-3, T28D6.5,
nssp-70, madf-9, seb-3, unc-80, ilcr-1, cest-26, nep-26, nhx-4, snt-4, gnrr-4, lgc-39, pghm-1, sipa-1, tig-2, dmsr-1, nhr-3, H10E21.5, sbt-1, lin-59, aat-5, pde-3, unc-43, shk-1, eat-6, lpr-2,
dop-2, gpcp-1, aex-3, clp-4, nep-11, nhr-45, unc-13, unc-103, pde-1, arcp-1, lec-3, plc-1, akap-1, unc-10, ZK470.2, rskn-2, unc-9, marc-5, twk-17, rpy-1, ztf-17, nkb-1, clip-1, pkc-1, azin-1
